SLC26A6 (Homo sapiens): relations recorded in MSigDB transcription factor motif sets

SLC26A6 has its expression controlled by ESRRA; FOXF2; FOXO4; HNF4A; IRF1; LEF1; MEF2A; PAX6; PITX2; RUNX2; SP1; TEAD1; YY1.